ABalaapaa
Caenorhabditis elegans, WormBase anatomy annotations

embryonic cell

Identifier: WBbt:0006382
Parent terms: is a embryonic cell

Genes expressed here (5):
- egl-18 (Putative transcription factor egl-18): WBPaper00004833
- elt-6 (Transcription factor elt-6): WBPaper00004833
- hcp-3 (Histone H3-like centromeric protein hcp-3): uncertain, WBPaper00005281
- hlh-2 (Helix-loop-helix protein hlh-2): WBPaper00002826
- nhr-2 (Nuclear hormone receptor family member nhr-2): uncertain, WBPaper00002779

Genes expressed here: WBPaper00040986 (19):
R144.3 ceh-21 fkh-4 dpl-1 ceh-6 myrf-2 dhhc-10 die-1 ceh-43 C25D7.10 madf-10 zip-8 pbrm-1 ceh-41 lin-26 eor-1 saeg-2 sup-37 egl-27
